Phenotype: resistance to chemicals: increased (myxothiazol)
Species: Saccharomyces cerevisiae S288C
Database: Saccharomyces Genome Database phenotype annotations
Parent terms: is a resistance to chemicals: increased

Genes whose perturbation gives this phenotype (1):
- COB (cytochrome b): unspecified, classical genetics PMID:15967791; gain of function, classical genetics PMID:2547800; reduction of function, classical genetics PMID:15153117
